Organism: Homo sapiens
Source: DrugCentral

Targets (14):
- AQP1 (aquaporin 1 (Colton blood group)): transporter
- CA1 (carbonic anhydrase 1): inhibitor; mechanism of action; pKi 7.92; enzyme
- CA11 (carbonic anhydrase 11 (inactive)): pKi 8.24; enzyme
- CA12 (carbonic anhydrase 12): inhibitor; mechanism of action; pKi 8.6; enzyme
- CA13 (carbonic anhydrase 13): pKi 8.24; enzyme
- CA14 (carbonic anhydrase 14): pKi 7.39; enzyme
- CA2 (carbonic anhydrase 2): inhibitor; mechanism of action; pKi 8.48; enzyme
- CA3 (carbonic anhydrase 3): pKi 8.51; enzyme
- CA4 (carbonic anhydrase 4): inhibitor; mechanism of action; pKi 7.96; enzyme
- CA5A (carbonic anhydrase 5A): pKi 7.22; enzyme
- CA5B (carbonic anhydrase 5B): pKi 7.27; enzyme
- CA6 (carbonic anhydrase 6): pKi 7.96; enzyme
- CA7 (carbonic anhydrase 7): pKi 8.6; enzyme
- CA9 (carbonic anhydrase 9): pKi 8.05; enzyme

Compound: acetazolamide
